catalytic activity, acting on a protein
Aspergillus nidulans FGSC A4, Gene Ontology annotations

Catalytic activity that acts to modify a protein.

Identifier: GO:0140096
Parent terms: is a catalytic activity
Child terms with annotated genes: peptidyl-prolyl cis-trans isomerase activity (20); protein disulfide isomerase activity (4); arginyl-tRNA--protein transferase activity (1); biotin--[biotin carboxyl-carrier protein] ligase activity (1); dihydrolipoyllysine-residue succinyltransferase activity (1); dolichyl-phosphate-mannose-protein mannosyltransferase activity (3); holocytochrome-c synthase activity (2); protein kinase activity (130); phosphoprotein phosphatase activity (43); dihydrolipoyllysine-residue acetyltransferase activity (1); peptide-methionine (S)-S-oxide reductase activity (1); peptidase activity (167); protein methyltransferase activity (46); protein prenyltransferase activity (6); palmitoyl-(protein) hydrolase activity (4); microtubule severing ATPase activity (1); ubiquitin-like modifier activating enzyme activity (8); protein-disulfide reductase activity (15); glutaminyl-peptide cyclotransferase activity (1); deoxyhypusine monooxygenase activity (1); protein-cysteine S-acyltransferase activity (7); protein-phosphatidylethanolamide deconjugating activity (1); ubiquitin-like protein transferase activity (104); peptidyl-proline dioxygenase activity (1); protein lysine deacetylase activity (10); peptide-methionine (R)-S-oxide reductase activity (1); lipoyl(octanoyl) transferase activity (1); protein-malonyllysine demalonylase activity (1); protein methylesterase activity (1); microtubule plus end polymerase activity (1); protein-N-terminal glutamine amidohydrolase activity (1); protein O-acetylglucosaminyltransferase activity (1); protein-ribulosamine 3-kinase activity (1); catalytic activity, acting on a glycoprotein (3); protein N-acyltransferase activity (20); ADP-ribosylserine-[protein] hydrolase activity (1); protein demethylase activity (5); ATP-dependent histone chaperone activity (3); histone modifying activity (50); RNA polymerase II CTD heptapeptide repeat modifying activity (7); NAD-dependent protein lysine deacylase activity (5); protein asparagine deamidase activity (1); NAD+-protein mono-ADP-ribosyltransferase activity (1)
Aspect: molecular function
Further genes annotated only to more specific terms: 609
Evidence codes: IEA electronic annotation

Genes annotated directly: enables, IEA (6):
pps1, ANIA_10138, dspC, dspD, ptpA, ptpB
